Organism: Homo sapiens
Source: Harmonizome dataset GeneRIF Biological Term Annotations
Set type: biological term
Association: gene-biological term associations from literature-supported statements describing functions of genes
Measurement: association by literature curation

Genes (7):
- ADRB1 (adrenoceptor beta 1)
- ADRB2 (adrenoceptor beta 2)
- ARRB1 (arrestin beta 1)
- CYP2D6 (cytochrome P450 family 2 subfamily D member 6 (gene/pseudogene))
- NPPB (natriuretic peptide B)
- UGT1A1 (UDP glucuronosyltransferase family 1 member A1)
- UGT2B7 (UDP glucuronosyltransferase family 2 member B7)

Gene list: carvedilol
A member of the class of carbazoles that is an adrenergic antagonist with non-selective beta- and alpha-1 receptor blocking properties which helps in the management of congestive heart failure. (Chemical Entities of Biological Interest Ontology, CHEBI_3441)
